Organism: Xenopus tropicalis
Source: Gene Ontology annotations
Aspect: cellular component
Evidence codes: IBA biological aspect of ancestor

Genes annotated directly (2):
- doc2a (double C2 domain alpha): is active in, IBA
- rph3a (rabphilin 3A): is active in, IBA

GO term: extrinsic component of synaptic vesicle membrane
The component of the synaptic vesicle membrane consisting of gene products and protein complexes that are loosely bound to one of its surfaces, but not integrated into the hydrophobic region.
Identifier: GO:0098850
Parent terms: is a extrinsic component of organelle membrane; part of synaptic vesicle membrane
